Organism: Homo sapiens
Source: Harmonizome dataset PID Pathways
Set type: pathway
Association: protein-pathway associations from curated pathways
Measurement: association by literature curation

Genes (25):
ACSS1, FHL2, SIRT2, FOXO1, MYOD1, FOXO4, MEF2D, BAX, TP53, EP300, H1-4, SIRT3, PPARGC1A, TUBB2A, SIRT7, HOXA10, SIRT1, CREBBP, TUBA1B, CDKN1A, XRCC6, ACSS2, HDAC4, KAT2B, FOXO3

Gene list: Signaling events mediated by HDAC Class III
Link: http://public.ndexbio.org/#/network/a7191c08-6195-11e5-8ac5-06603eb7f303
